Organism: Homo sapiens
Source: miEAA, NPInter mature

microRNAs (23):
hsa-miR-1224-3p, hsa-miR-1226-3p, hsa-miR-1247-5p, hsa-miR-1260a, hsa-miR-1260b, hsa-miR-1269a, hsa-miR-1271-5p, hsa-miR-148b-3p, hsa-miR-149-3p, hsa-miR-182-3p, hsa-miR-3167, hsa-miR-3184-5p, hsa-miR-3199, hsa-miR-323b-3p, hsa-miR-423-3p, hsa-miR-4281, hsa-miR-665, hsa-miR-711, hsa-miR-767-3p, hsa-miR-876-3p, hsa-miR-9-3p, hsa-miR-937-3p, hsa-miR-96-3p

microRNA set: GRIA1
